GO term: cis-Golgi network membrane
Species: Bos taurus
Database: Gene Ontology annotations
Description: The lipid bilayer surrounding any of the compartments that make up the cis-Golgi network.
Identifier: GO:0033106
Synonyms: cis Golgi network membrane
Parent terms: is a bounding membrane of organelle; part of cis-Golgi network
Aspect: cellular component
Evidence codes: IBA biological aspect of ancestor; IEA electronic annotation; ISS sequence or structural similarity

Genes annotated directly (5):
- PLEKHA8 (pleckstrin homology domain containing A8): is active in, IEA
- PMEL (premelanosome protein): located in, IEA
- RAB30 (RAB30, member RAS oncogene family): located in, ISS; IEA
- TMEM165 (transmembrane protein 165): located in, IEA
- TRAPPC3L (trafficking protein particle complex subunit 3L): is active in, IBA

Genes annotated directly: located in, ISS (4):
ATP2C1, GPR108, RNF183, RAB18
